Organism: Rattus norvegicus
Source: miEAA, miRWalk GO mature

microRNAs (1):
- rno-miR-134-5p

microRNA set: GO0010494 cytoplasmic stress granule
